Organism: Drosophila melanogaster
Source: FlyBase gene groups

Acid sulfur-nitrogen hydrolases (S-NHYD) (1):
Sgsh

Acid carbon-carbon hydrolases (C-CHYD) (4):
CG6028, Faa, CG11251, CG5793

Acid anhydride hydrolases (AAH) (299):
128up, Act42A, Act57B, Act5C, Act79B, Act87E, Act88F, Acyp, Acyp2, Ak6, Aps, Aptx, Arf1, Arf4, Arf6, Arfrp1, Arl1, Arl2, Arl4, Arl5, Arl6, Arl8, atl, betaTub56D, betaTub60D,
betaTub65B, betaTub85D, betaTub97EF, bor, brm, c12.2, CCT1, CCT2, CCT3, CCT4, CCT5, CCT6, CCT7, CCT8, Cdc42, Cdc6, CenG1A, CG10194, CG10195, CG10222, CG10445, CG10581, CG10628, CG10898, CG11052,
CG11095, CG11356, CG12010, CG12567, CG12746, CG13185, CG13375, CG13390, CG1354, CG13692, CG14022, CG14183, CG14669, CG15399, CG15739, CG1598, CG16789, CG1703, CG17141, CG17760, CG17819, CG18094, CG18371, CG18528, CG2017,
CG2656, CG30054, CG30158, CG31495, CG33158, CG34161, CG3704, CG4049, CG4098, CG42249, CG42541, CG42813, CG42814, CG4701, CG4789, CG4849, CG5160, CG5276, CG5776, CG6195, CG6230, CG7182, CG7376, CG7728, CG8128,
CG8142, CG8500, CG8519, CG8520, CG8641, CG8891, CG9281, CG9330, CG9515, Chd1, Chd3, ClpX, comt, Coq8, cta, cutlet, Datp, DCP2, Dcps, Dcr-2, Dgp-1, dnd, dom, Drp1, dUTPase,
eEF1alpha1, eEF1alpha2, eEF2, eEFSec, eIF2gamma, eIF5B, elg1, eRF3, Etl1, Fitm, fzo, Galphaf, Galphai, Galphao, Galphaq, Galphas, glu, Gnf1, Gp93, Grp170, Gyc88E, HBS1, Hel89B, Hsc70-1, Hsc70-2,
Hsc70-3, Hsc70-4, Hsc70-5, Hsp110, Hsp60A, Hsp60B, Hsp60C, Hsp60D, Hsp68, Hsp70Aa, Hsp70Ab, Hsp70Ba, Hsp70Bb, Hsp70Bbb, Hsp70Bc, Hsp83, Ino80, Iswi, kis, Ku80, lds, Marf, mEFG1, mEFTu1, mEFTu2,
Mi-2, mIF2, Miro, Mlh1, mRNA-cap, mRRF2, Msh6, Mtl, NitFhit, nmd, Non1, Ns1, Ns2, Ns3, Ns4, Nsf2, NTPase, Nubp1, Nubp2, Nubpl, Nurf-38, okr, Opa1, Orc1, Orc4,
Orc5, pch2, Pex1, Pex6, pix, Pms2, pn, pnut, Rab1, Rab10, Rab11, Rab14, Rab18, Rab19, Rab2, Rab21, Rab23, Rab26, Rab27, Rab3, Rab30, Rab32, Rab35, Rab39, Rab4,
Rab40, Rab5, Rab6, Rab7, Rab8, Rab9, Rab9D, Rab9Db, Rab9E, Rab9Fa, Rab9Fb, RabX1, RabX2, RabX4, RabX5, RabX6, Rac1, Rac2, Rad17, rad50, Rad51D, RagA-B, RagC-D, Rai1, Rala,
Ran, Ran-like, Rap1, Rap2l, Ras64B, Ras85D, RecQ5, RfC3, RfC38, RfC4, Rgk1, Rgk2, Rgk3, Rheb, Rho1, RhoBTB, RhoL, RhoU, Ric, Sar1, Scp2, Septin1, Septin2, Septin4, Septin5,
shi, sick, SMC1, SMC2, SMC3, SMC5, SMC6, smid, spd-2, spel1, spn-A, spn-B, spn-D, Srp54k, SrpRalpha, SrpRbeta, TER94, Torsin, Trap1, Tsr1, Vps4, waw, XNP, Xrcc2

Ester bond hydrolases (EBH) (482):
CG6414 CG5412 Alp1 CG9394 csw Gen CG6271 puc Ssu72 CG5068 CG18809 CG5191 Notum CG14297 CG11597 cu CG10747 sPLA2 laza CG2818 CG18301 Phlpp CG7139 CG9451 CG4582
Pten CG1637 Ppt2 Est-Q CG11438 Ocrl NT5E-2 CG6839 CG6277 Mesh1 CG8646 CG31089 fig Pde6 PolE1 Nt5c Lip3 alpha-Est7 PpV CG6567 CG18641 CG34447 CG7367 Pgls PAN2
CG14062 Ptp10D CG31717 CG18258 Ptpmeg CG13771 CG1774 fal Pld3 CG6753 CG3009 CG9117 Plc21C smp-30 bmm Tengl2 RNaseZ CG6431 CG17292 clt Ptp99A CG10352 CG31872 CG15385 CG42360
CG9391 CG15035 gkt Tps1 CG2972 Pp1-13C rnh1 CG17192 PTPMT1 Epp CG7378 CG9449 Dtd Pp4-19C Snm1 Pp1-Y2 Argp CG42391 RNaseP:RNA Fen1 CG31091 alpha-Est4 IleRS ttm3 CG32191
CG13197 Ipp wun inaE CG15743 mtm CG9784 sws Rad9 Pdp CG4161 Acph-1 CG6847 alpha-Est9 Rrp6 piwi Ppm1 primo-2 CG4390 CG11475 Dna2 CG16717 puml CG34448 CG18662
CG6295 CG7632 alpha-Est2 Hydr2 CG32112 CG8839 CG10376 CG11029 CG12091 CG11269 Lip2 CG4267 PGAP3 CG12746 INPP5E Cdc14 CG11980 Nt5a norpA CG12237 CG3942 CG6707 beta-PheRS tos CG3358
PpY-55A Mppe CG14118 Ptp4E mei-9 sp3 twin CG5895 CG17598 CG10089 Alp4 alpha-Est10 IntS11 Tengl1 Alp11 CG17029 ttm50 CG34183 Hsl CG3165 CG7789 Lpin CG17026 CG30059 CG15771
Tengl4 zuc Mipp2 CG2921 alpha-Est3 Rat1 PNKP Hibch CG1307 lama RNASEK CG30503 CG11883 CG17746 Alp5 CG5162 wun2 CG6472 janB CG9452 sxe2 WRNexo CG6675 CG18530 mre11
CG11291 tzn CG5565 Ublcp1 CG10357 Exd2 Alp2 gas alpha-Est6 CG11406 CG2772 Pde11 CG15111 CG31759 CG31924 CG1309 Ssl2 CG4757 ttm2 CG6296 CG12078 Ptp61F CG2145 drosha Ire1
CG8584 veil CG17028 CG14507 Ids Tudor-SN CG5828 CG7910 CG18278 CG5355 Ddx1 mts EndoU CG6962 Regnase-1 CG14120 ValRS-m Pfrx CG1638 G6P regucalcin CG3841 CG5577 Hmu GIIIspla2
CG33346 EndoG CG16790 meep CG18135 CG32487 Enoph Pp1-Y1 Bem46 eya sl PolG1 Ude Pgam5-2 Pp1alpha-96A CG16986 Dis3 ldbr PolD1 CG2680 Rai1 Mkp3 Alp12 Dcr-1 Synj
mus201 angel CG17097 Fic CG10214 hdm PolrMT Tengl3 MKP-4 IleRS-m CG5112 PTP-ER phu CG6171 CG3632 EDTP Ptp52F Swt1 CG13282 CG6094 CG6656 DNaseII pcm CG3184 Est-P
CG3819 CG18284 AlaRS-m CG11608 CG17294 aay CG5556 PNPase janA Dd CG3308 PpD5 CG15739 Alp10 Alp7 CG2059 CG11309 CG14717 CG33096 CG42237 Nil CG18473 Hydr1 CG5704 nSMase
CG16985 alph CG7115 alpha-Est8 twe CG15879 mldr CG18302 CG5377 CG11474 Sid CG3376 Est-6 CG5561 dob PRL-1 CG12917 CG32075 FIG4 Snp ThrRS alpha-Est5 Pgam5 Gs1l Nbr
CG9119 CG10802 stg kraken Pld CG32488 CG7900 Pde1c PGAP5 ValRS CG12877 CG5707 CG5567 CG7402 CG15528 Mipp1 CanA1 CG11598 Lip1 CG17191 aub ssh Pop2 Mkp PAPLA1
LeuRS-m CG11619 RNaseMRP:RNA CG9389 Sulf1 dnc fbp Rtc1 flw Ppt1 PpN58A rdgC CG10163 CG6833 PLCXD Pp2C1 Ptp69D 5PtaseI CG14212 AGO2 pn Alp6 CG7408 Est17 hzg
Jhe AlaRS CG17027 CG31871 primo-1 Fcp1 CG15820 CG42327 Dis3l2 CG13562 CG6805 CG11600 Lip4 CG13690 PpD3 mus81 PpD6 PGAP1 CG11425 CG1986 CG7329 prage CG6283 CG15534 iPLA2-VIA
CG10417 CG11050 CG11437 Jhedup Sac1 CG8679 Clp CG12375 CG8093 alpha-Est1 Cpsf73 CG32052 Drep4 CG14903 egl mag LeuRS AGO1 Dcr-2 AGO3 RpLP0 Pp2B-14D cN-IIIB CG15533 CG5171
Alp8 Mtmr6 CG7365 Lar Trax Ace CG42271 slx1 Pde9 Apt1 CG14883 ocn Rrp1 CG5966 Rexo5 Ptpmeg2 CG11426 CG1635 Pp1-87B Nt5b Pde8 Alp13 Smg6 PolA1 GXIVsPLA2
CG43345 CanA-14F CG17327 CG5665 Alp9 sfl CG3635

Carbon-nitrogen hydrolases (non-peptidase) (CNHNP) (85):
Ada, Adar, Adat1, Adgf-A, Adgf-A2, Adgf-B, Adgf-C, Adgf-D, AMPdeam, arg, Btnd, Cda5, Cda9, CDase, CG10474, CG11089, CG15362, CG17065, CG17109, CG17110, CG1764, CG1827, CG30016, CG31278, CG31373,
CG32750, CG32751, CG34015, CG4372, CG4752, CG5112, CG5191, CG5292, CG6106, CG6428, CG6465, CG6726, CG6733, CG6738, CG6951, CG7860, CG7900, CG7910, CG8132, CG8349, CG8353, CG8360, CG8526, CG8839, ChLD3,
CRMP, DhpD, DJ-1alpha, dj-1beta, GLS, HDAC1, HDAC11, HDAC3, HDAC4, HDAC6, HINT1, KFase, Naam, Nadsyn, NitFhit, Nmdmc, Ntan1, Oscillin, PGRP-LB, PGRP-SB1, PGRP-SB2, PGRP-SC1a, PGRP-SC1b, PGRP-SC2, PIG-L,
Pngl, Pu, pug, pyd3, r, serp, t, tun, UK114, vanin-like

Peptidases (PEPT) (451):
CG11664, lambdaTry, CG10469, CG9240, CG6974, CG30098, CG13744, CG30414, CG4927, Meltrin, CG9733, Psn, CG18180, CG14892, Dpp10, tok, grass, Pgcl, CG6696, hiro, CG30283, CG9294, CG9953, epsilonTry, CG7653,
CG3739, CG14823, thetaTry, Prosbeta1, CG2493, pira, CG17283, CtsL1, Sb, Jon44E, gammaTry, Bace, CG43335, Strica, CG11037, Acer, Usp15-31, CG30287, CG10663, tld, Fur2, ea, faf, CtsB, CG4053,
CG3097, S2P, Josd, CG33159, CG17234, CtsL2, CG7829, Dip-C, CG42529, CG32269, Erasp, Uch, Lon, CG6435, etaTry, CG31219, Uch-L5, CG4751, CG30087, CG16749, CG8560, CG14142, CG30289, Nep3, CG3650,
CtsK2, Usp47, rngo, CG8870, CG32379, sol, teq, Sse, CG4408, Fur1, CG43110, CG32271, Ser7, CG7432, CG34290, Usp5, CG13430, CG31198, CG31681, ru, eIF3f2, CG14760, snk, Ser6, CG5255,
Ser8, CG33461, Usp14, CG3502, CG9631, CG30083, CG11626, CG33160, Ufsp1, CG11841, CG31269, CG4017, l(3)72Dr, CG6041, CG43336, Usp16-45, Atg4a, CG32270, Decay, HtrA2, Prosbeta2R2, CG17571, CG1304, Prosbeta5, CG7860,
Jon99Fii, Nna1, CG3795, Sp212, Phae2, CG30025, CG10477, UQCR-C1, CG11951, Prosbeta2R1, CG11911, CG43742, Usp8, Uch-L5R, Dredd, Ance, CG3355, CtsL3, ste24b, Sems, CG30088, CG4968, CG33462, CG14780, Jon99Ci,
CG3589, Den1, tpr, Jon25Biii, und, CG5860, flz, Dronc, YME1L, CG9372, CG33458, CG33226, ste24c, CG6462, CG3107, PIG-K, CG14642, CG10764, yip7, CG5131, Usp10, CG31265, ome, Jon65Aiv, Nep6,
Jon99Cii, CG32277, sona, CtsF, CG7332, Spg7, ste24a, CG5909, MP1, CG12256, CG6048, SPE, Phae1, rho, CG6154, CG32260, CG15254, Psa, SP1029, CG2200, CG17684, CG9649, Yod1, CG6508, scny,
CG18493, Kul, CG10081, Prosbeta2, CG7025, Prosbeta5R2, CG31220, CG18636, CG3734, CG4914, CG5863, Nep5, CG31445, CG3916, CG8564, CG17636, Usp30, CG11668, CG18417, CG11912, eIF3h, CG31954, CG1440, CG9737, CG31019,
CG8563, CG12951, CG31661, Ufsp2, Nrd1, CG34409, CG8562, CG32376, superdeath, CG10051, CG7631, betaTry, trbd, CG11843, CG11529, CG42750, CG32483, Send1, alphaTry, CG10073, CG33108, CG15255, CG15253, CG10405, CalpB,
spirit, CG30031, CG30043, CG31343, CG5188, CG30047, CG18735, Jon99Ciii, Usp12-46, CG32523, CG11842, Try29F, CG30049, stet, CG33012, Ulp1, CalpA, CG10041, CG4829, CG11836, Atg4b, CG16710, CSN5, CYLD, CG33459,
CG18585, Usp2, CG11192, CG7222, CG13630, kuz, Jon74E, CG9416, CG7857, CG6592, SppL, CG5849, Semp1, CG14227, CG12374, stl, CG10472, amon, CG16998, CG30002, Nep4, CG9581, CG11865, CG7142, Tasp1,
CG2224, CG3108, CtsK1, CG8172, Dip-B, caly, CG6763, zetaTry, CG32374, Duba, CG31821, ndl, CG17477, CG5246, CG10280, CG33128, mh, rho-6, CG10602, Nep1, Sp7, CG8774, CG31823, Ser12, Prosbeta5R1,
CG30371, CG2528, Jon65Aiii, psh, PGRP-SA, Mmp1, Sras, CG30091, ClpP, CG17404, velo, cathD, DppIII, Tace, CG8539, CG9676, l(3)72Dp, Hayan, Jon25Bii, Ide, CG31233, DUBAI, Send2, CG30375, CG30286,
CG1299, grsm, CG12133, S1P, CG31926, CG44837, ApepP, Nep7, CG7542, iotaTry, CG8773, CG3700, Jon65Ai, CtsL4, CG1773, gd, CG3251, Ggt-1, deltaTry, CG10062, Usp20-33, CG4678, CG42335, Jon65Aii, Vtld,
CG10104, CG34458, CG18754, CG46339, CG10587, CG11034, CG17475, Damm, Usp7, CG8329, CG32755, CG18179, CG32147, CG32808, CG12231, CG8299, Rpn11, AdamTS-A, Mmp2, CG10588, otu, Usp32, l(2)k05911, CG8170, CG4815,
svr, CG4572, rho-4, rho-7, CG1492, CG6865, Invadolysin, CG11110, CG30288, puf, Nep2, CG30082, CG11961, Afg3l2, not, Drice, Np, CG5355, twr, CG11670, CG5715, Jon66Cii, Jon99Fi, CG17134, Jon66Ci,
Dcp-1, CG32110, CG31928, CG3744, Corin, CG2915, eIF3f1, Jon25Bi, Spp, Cndp2, CG17633, Usp1, CG7791, CG10232, CG11313, modSP, CG17239, CG4613, CG32473, CG10098, CG13160, CG14820, AdamTS-B, CG8952, CG30187,
TppII

Hydrolases acting on ether bonds (ETH) (5):
CG10602, CG7582, Jheh1, Jheh2, Jheh3

Carbon-sulfur hydrolases (C-SHYD) (1):
Ahcy

Glycoside hydrolases (GH) (97):
CG9752 CG2909 LManIV Oga LysE Ogg1 Cht9 alpha-Man-IIa tobi CG7798 LysD Naglu Amyrel betaGlu CG6435 CG6426 CG15117 Cht11 Cht7 LysP Parg CG7997 Nthl1 Sarm alpha-Man-Ib
LManI Mal-A7 CG11159 LysB Mal-A3 CG3568 LManV fdl CG9485 Mal-A1 ENGase Edem2 Mal-B2 CG14015 Mal-B1 LysX GCS1 Idua Amy-d CG33090 Targ2 Mal-A8 alpha-Man-Ic Targ3 Gal
Treh Fuca LManII CG9701 CG33080 CG16756 Cht2 CG5418 Gba1a Gba1b GCS2alpha Cht8 Cht10 RpS3 AGBE Cht6 CG8492 CG14823 Ect3 Hexo2 CG5731 CG11158 Targ1 alpha-Man-Ia Mal-A6
Cht4 CG16799 alpha-Man-IIb Smug Mal-A4 CG7985 Hexo1 CG12177 beta-Man Mal-A5 Edem1 LysS Cht5 CG6429 Mal-A2 CG30062 Tdg LManIII LManVI CG16965 Amy-p CG6421

Gene group: Hydrolases (HYD)
Identifier: FBgg0001302
Parent terms: subgroup of Enzymes (ENZ)
Child terms with annotated genes: Acid sulfur-nitrogen hydrolases (S-NHYD) (1); Acid carbon-carbon hydrolases (C-CHYD) (4); Acid anhydride hydrolases (AAH) (299); Ester bond hydrolases (EBH) (482); Carbon-nitrogen hydrolases (non-peptidase) (CNHNP) (85); Peptidases (PEPT) (451); Hydrolases acting on ether bonds (ETH) (5); Carbon-sulfur hydrolases (C-SHYD) (1); Glycoside hydrolases (GH) (97)
